# m7G(5')pppN diphosphatase complex

Organism: Drosophila melanogaster
Source: Gene Ontology annotations
Aspect: cellular component
Evidence codes: IEA electronic annotation

A homodimeric protein complex that catalyzes the reaction: 7-methylguanosine-5'-triphospho-5'-pholynucleotide + H20 = 7-methylguanosine-5'-phosphate + polynucleotide.

Genes annotated directly (1):
- Dcps (Decapping enzyme, scavenger): part of, IEA

Identifier: GO:0106095
Synonyms: 7-methylguanosine-5'-triphospho-5'-polynucleotide 7-methylguanosine-5'-phosphohydrolase enzyme; DCS1 decapping scavenger complex; M(7)G(5')pppN pyrophosphatase enzyme; m7G(5')pppN diphosphatase enzyme; m7G(5')pppN pyrophosphatase enzyme
Parent terms: is a phosphatase complex
